negative regulation of cell-cell adhesion mediated by integrin (GO:0033633)
Homo sapiens, miEAA, GO Annotations indirect mature

microRNAs (109):
hsa-miR-24-1-5p, hsa-miR-4477a, hsa-miR-5697, hsa-miR-155-5p, hsa-miR-548ar-3p, hsa-miR-18a-3p, hsa-miR-300, hsa-miR-7-2-3p, hsa-miR-4272, hsa-miR-4743-3p, hsa-miR-126-5p, hsa-miR-302f, hsa-miR-7-1-3p, hsa-miR-144-3p, hsa-miR-2682-3p, hsa-miR-32-3p, hsa-miR-4789-5p, hsa-miR-892c-3p, hsa-miR-141-5p, hsa-let-7f-1-3p, hsa-miR-590-3p, hsa-miR-4652-3p, hsa-miR-331-3p, hsa-miR-4774-5p, hsa-miR-877-3p,
hsa-miR-183-5p, hsa-miR-548e-3p, hsa-miR-550a-5p, hsa-miR-149-5p, hsa-miR-320a-3p, hsa-miR-26b-5p, hsa-miR-944, hsa-miR-6823-3p, hsa-miR-5582-3p, hsa-miR-21-5p, hsa-miR-384, hsa-miR-378a-3p, hsa-miR-134-3p, hsa-miR-4795-3p, hsa-miR-6797-3p, hsa-miR-423-3p, hsa-miR-1297, hsa-miR-6819-3p, hsa-miR-2114-3p, hsa-miR-452-5p, hsa-miR-215-5p, hsa-miR-193b-3p, hsa-miR-199a-5p, hsa-miR-6824-3p, hsa-miR-4676-3p,
hsa-miR-3975, hsa-miR-6076, hsa-miR-186-5p, hsa-miR-93-3p, hsa-miR-6755-3p, hsa-miR-4268, hsa-miR-1279, hsa-miR-125b-5p, hsa-miR-8063, hsa-miR-3188, hsa-miR-26a-5p, hsa-miR-98-3p, hsa-miR-6509-3p, hsa-let-7b-5p, hsa-miR-106b-3p, hsa-let-7a-3p, hsa-miR-4448, hsa-miR-302a-5p, hsa-miR-6849-3p, hsa-miR-6720-5p, hsa-miR-6764-3p, hsa-miR-4639-5p, hsa-miR-19a-3p, hsa-miR-381-3p, hsa-miR-192-5p,
hsa-miR-27b-3p, hsa-miR-6772-3p, hsa-miR-506-3p, hsa-miR-7114-5p, hsa-miR-101-3p, hsa-miR-6780a-3p, hsa-miR-6512-3p, hsa-miR-606, hsa-miR-6884-5p, hsa-miR-27a-3p, hsa-miR-1185-2-3p, hsa-miR-197-3p, hsa-miR-548a-3p, hsa-miR-548f-3p, hsa-miR-1185-1-3p, hsa-miR-130b-5p, hsa-miR-2467-5p, hsa-let-7f-2-3p, hsa-let-7b-3p, hsa-miR-6781-3p, hsa-miR-3685, hsa-miR-4666a-3p, hsa-miR-4465, hsa-miR-4700-3p, hsa-miR-4775,
hsa-miR-19b-3p, hsa-miR-181a-2-3p, hsa-miR-6877-3p, hsa-miR-615-3p, hsa-miR-4490, hsa-miR-7849-3p, hsa-miR-5007-3p, hsa-miR-548az-3p, hsa-miR-485-5p
